GO term: regulation of DNA metabolic process
Species: Bos taurus
Database: Gene Ontology annotations
Description: Any process that modulates the frequency, rate or extent of the chemical reactions and pathways involving DNA.
Identifier: GO:0051052
Synonyms: regulation of DNA metabolism
Parent terms: is a regulation of nucleobase-containing compound metabolic process; is a regulation of macromolecule metabolic process
Regulates: regulates DNA metabolic process
Child terms with annotated genes: regulation of DNA recombination (89); regulation of DNA replication (62); regulation of DNA repair (123); regulation of telomere maintenance (41); negative regulation of DNA metabolic process (81); positive regulation of DNA metabolic process (130); regulation of DNA strand elongation (12); regulation of strand invasion (1); regulation of DNA strand resection involved in replication fork processing (2); regulation of mitochondrial DNA metabolic process (4); regulation of DNA catabolic process (4); regulation of DNA double-strand break processing (1); regulation of DNA biosynthetic process (28)
Aspect: biological process
Evidence codes: IEA electronic annotation

Genes annotated directly: involved in, IEA (4):
ACTR5, ACTR8, NFRKB, STN1

Further genes annotated to more specific terms (242):
CHTF8, OOEP, JADE1, PLK1, H1-10, ING3, LIG3, RIOX1, G3N0R6, TFRC, SSBP1, RBBP6, SIRT1, RUVBL2, MAGEF1, NAT10, BRCA1, INO80B, BABAM1, PRKCG, ZCWPW1, AUNIP, RAD51AP1, SMG5, SHLD3,
DSCC1, FUS, ZBTB38, UCHL3, EGFR, ENPP7, HSF1, CCNA2, USP1, BRPF3, VPS72, SLX4, DYNLL1, KLHL15, UIMC1, NBN, HGF, FOXM1, WHR1, HELQ, ERCC8, RNF126, MBTD1, CCDC117, BKGD,
KAT5, E2F7, TICRR, CEBPG, H1-2, TSPYL2, MRGBP, NPAS2, H1-4, GNL3, RAD51, EYA2, YEATS4, FGF10, RAD50, MSH6, SLF2, GMNN, G3X834, RAD17, ANKRD17, RIF1, SUPT6H, HMCES, SPIRE2,
TERF2, DACH1, AXIN2, NUGGC, AGER, RTEL1, FBXO5, SHLD1, CGAS, C1QBP, POT1, DEK, FIGNL1, CTC1, ATR, PNKP, TGFB1, YLPM1, CIDEA, GTPBP4, KMT5C, ATAD5, HDGFL2, STOX1, SIRT6,
ACTB, FGF2, USP37, NIBAN2, TINF2, TIGAR, DCP2, IL4, FIRRM, NUDT16L1, HELB, FBH1, EREG, WDR48, BCL6, BRCC3, SPIRE1, EYA4, H1-1, TFPT, HMGA2, UBQLN4, ESCO1, DYRK1A, INO80C,
WRAP53, HDAC10, ERCC6, PRKCD, CHEK1, SLX1A, TEN1, TIPIN, TWIST1, CDKN1A, TP53BP1, RADX, DNA2, INO80E, ABRAXAS1, ZNF365, MRNIP, ATM, TERF2IP, SKP2, SMOC2, ING4, TEX15, TMEM161A, DBF4B,
PRKD2, PARG, EP300, WAPL, TNFSF13, UCHL5, MSH3, G3X6P7, H1-3, WAS, HNRNPA1, H1-7, TNKS2, GMNC, RFC3, CSNK2A1, DHX9, FGFR4, DFFA, XRCC5, SLC15A4, MCIDAS, PARPBP, TIMELESS, MCRS1,
SLF1, MAD2L2, FAM168A, ORC5, DBF4, WRN, PARP1, YY1, CYREN, H1-9, SUB1, ERCC1, ORC3, ATRX, ANKRD1, H1-0, PMS2, A0AAA9SSU7, A0A3Q1M257, ENDOG, PPP4R3A, ACTL6A, CREBBP, BAZ1A, RNF8,
OBI1, SETD2, PPP4R2, SMARCA5, RNF168, MSH2, SMC3, CDK9, PRDM9, RNF169, FAF1, EXOSC10, HDAC8, PIF1, MYC, ACD, RFC2, PPP4C, BABAM2, BLM, KMT5B, CDT1, EYA3, DHX36, IL6,
TRIM28, ACTR2, POLQ, PCNA, PDGFRB, PTGES3, ABL1, INO80, E2F8, POLE3, PPP4R3B, RUVBL1, ERCC4, PIAS4, PML, H1-8, TNKS
